Minor Salivary Gland Female 30-39
Homo sapiens, Enrichr library GTEx Tissues V8 2023

Set type: genes expressed above or below average in a tissue or tissue sample
Resource: https://gtexportal.org/home/

Up-regulated or higher (100):
PANX3, GDF5, ZG16B, TCN1, AMTN, FUT6, TMEM200C, CEP41, ZNF552, GOLM1, AGFG2, RAD51B, GALNT6, EHF, ODAM, LPO, BPIFB2, ENTPD3, FUT2, SLPI, CHPT1, PIP, FDCSP, SPDEF, NKX2-6,
ELF5, CCL28, GALNT3, CRISP3, MUC5B, FOLR1, FBN3, SLC6A14, GLYATL2, KRT7, APCDD1L, CCDC160, SH3BP4, STATH, CYB561, RNASE8, NAALADL2, DEFB1, MANSC1, HTR3A, KCTD14, CREB3L4, SPINK8, SLC37A2, GALNT4,
CRACR2B, PIGR, TNFRSF11A, SLITRK6, KCNN4, PHLDA1, PRR27, GALNT7, ASCL3, TNFSF10, MUC19, CAPN9, MUC7, C6orf58, GNAS, WFDC2, GPRC6A, TMEM63A, AQP5, CCDC15, RHD, CREB3L1, PTH2R, PLEKHS1, BIK,
SPINK14, PROM1, PRR4, ANKRD36C, NXPE2, GCNT3, XBP1, MGAM2, BACE2, SOX9, CRACR2A, STK39, CES5A, TOX3, AZGP1, SVOPL, LYZ, OTX1, TRPV4, FAM3D, CHST9, SLC44A3, TMED3, LRRC26, PLPP2
